Organism: Homo sapiens
Source: Enrichr library GeDiPNet 2023
Set type: genes associated with a disease
Resource: http://gedipnet.bicnirrh.res.in/

Genes (200):
A2ML1, ABCA12, AFF4, AKT1, ALG1, ALG9, ALPL, APC, ASPM, ASXL1, ASXL2, ATXN3, AUTS2, B3GALT6, B4GALT7, BANF1, BGN, BPNT2, BRAF, BRCA1, BRCA2, BRIP1, CANT1, CDC45, CDH11,
CDKN1C, CDON, CITED2, CKAP2L, CLP1, COG4, COL11A1, COL11A2, COL1A1, COL2A1, COL3A1, CPLX1, CREBBP, CRIPT, CRTAP, CTBP1, CTLA4, CTSK, DDR2, DHCR7, DMD, DVL1, DVL3, DYNC1I2, EFEMP2,
ELMO2, EP300, ERCC4, ERF, ESCO2, EXOC6B, FAM20C, FANCA, FANCB, FANCC, FANCD2, FANCE, FANCF, FANCG, FANCI, FANCL, FANCM, FBN1, FGFR1, FGFR2, FGFR3, FGFRL1, FIG4, FLI1, FLNA,
FLNB, FOXC1, FZD2, GATA4, GATA5, GATA6, GDF1, GJA5, GZF1, H19, H19-ICR, HERC1, HLA-DPA1, HLA-DPB1, HUWE1, IFT81, IGF2, INSR, ITCH, JAG1, KAT6B, KCNJ6, KCNQ1, KCNQ1OT1, KLHL7,
KRAS, LETM1, LMNA, LRP2, LRP4, LZTR1, MAD2L2, MAFB, MATN4, MMP2, MRAS, MUSK, MYD88, NAA10, NBAS, NDE1, NELFA, NF2, NFIX, NIPBL, NKX2-5, NKX2-6, NLRC4, NLRP3, NOTCH3,
NRAS, NSD2, NXN, P3H1, P4HB, PALB2, PARS2, PCLO, PDGFB, PDGFRB, PEPD, PHGDH, POLD1, POR, PPP2CA, PRTN3, PRUNE1, PSAT1, PTEN, PTH1R, PTPN11, PTPN22, RAD51, RAD51C, RAF1,
RASA2, RECQL4, RFWD3, RIT1, RNU4ATAC, ROR2, RRAS, RTTN, SEC24D, SH3BP2, SH3PXD2B, SHH, SKI, SKIC3, SLC16A2, SLC25A24, SLC29A3, SLC39A13, SLX4, SMARCB1, SMS, SOS1, SOS2, SOST, SOX9,
SPECC1L, STAG2, SUFU, TAF1, TBX1, TCF12, TCTN3, TGFB1, TGFB3, TGFBR1, TGFBR2, THRB, TNFRSF11A, TSHR, TWIST1, UBE2T, VAC14, WDR4, WHCR, WNT5A, XRCC2, XYLT1, ZFPM2, ZIC1, ZMPSTE24

Set: Proptosis
